Gene list: negative regulation of myeloid leukocyte differentiation
Species: Homo sapiens
Database: Harmonizome dataset GO Biological Process Annotations 2015
Description: Any process that stops, prevents, or reduces the frequency, rate, or extent of myeloid leukocyte differentiation. (Gene Ontology, GO_0002762)
Link: http://amigo.geneontology.org/amigo/term/GO:0002762
Set type: biological process

Genes (36):
- CTNNB1 (catenin beta 1)
- ADIPOQ (adiponectin, C1Q and collagen domain containing)
- IL4 (interleukin 4)
- LYN (LYN proto-oncogene, Src family tyrosine kinase)
- GPR55 (G protein-coupled receptor 55)
- ZBTB46 (zinc finger and BTB domain containing 46)
- INHBA (inhibin subunit beta A)
- FSTL3 (follistatin like 3)
- GPR68 (G protein-coupled receptor 68)
- HOXA7 (homeobox A7)
- LILRB4 (leukocyte immunoglobulin like receptor B4)
- PIK3R1 (phosphoinositide-3-kinase regulatory subunit 1)
- GATA2 (GATA binding protein 2)
- CUL4A (cullin 4A)
- LOC102725035 (leukocyte immunoglobulin-like receptor subfamily B member 3)
- APCS (amyloid P component, serum)
- NF1 (neurofibromin 1)
- CARTPT (CART prepropeptide)
- SFRP1 (secreted frizzled related protein 1)
- INHA (inhibin subunit alpha)
- ZFPM1 (zinc finger protein, FOG family member 1)
- LRRC17 (leucine rich repeat containing 17)
- ZNF675 (zinc finger protein 675)
- MAFB (MAF bZIP transcription factor B)
- C1QC (complement C1q C chain)
- TOB2 (transducer of ERBB2, 2)
- CCL3 (C-C motif chemokine ligand 3)
- TLR3 (toll like receptor 3)
- MYC (MYC proto-oncogene, bHLH transcription factor)
- PTPN2 (protein tyrosine phosphatase non-receptor type 2)
- LILRB1 (leukocyte immunoglobulin like receptor B1)
- THOC5 (THO complex subunit 5)
- TLR4 (toll like receptor 4)
- RARA (retinoic acid receptor alpha)
- INPP4B (inositol polyphosphate-4-phosphatase type II B)
- LTF (lactotransferrin)
